Organism: Mus musculus
Source: TFLink, small- and large-scale evidence

Targets (2):
Cdh1 Mylk

Transcription factor: Foxq1 (forkhead box Q1)
